Organism: Xenopus tropicalis
Source: Gene Ontology annotations
Aspect: biological process
Evidence codes: IBA biological aspect of ancestor; IEA electronic annotation

Genes annotated directly (2):
- prox1 (prospero homeobox 1): acts upstream of or within, IEA
- tmem204 (transmembrane protein 204): involved in, IBA

Further genes annotated to more specific terms (4):
ccbe1, foxc2, ptger3, sox18

GO term: lymph vessel development
The process whose specific outcome is the progression of a lymph vessel over time, from its formation to the mature structure.
Identifier: GO:0001945
Parent terms: is a animal gross anatomical part developmental process; part of vasculature development
Child terms with annotated genes: lymph vessel morphogenesis (3); lymphatic endothelial cell differentiation (1)
